F1F0-ATP synthase (EC 3.6.3.14), mitochondrial (human)
Homo sapiens, Enrichr library CORUM

Set type: subunits of a protein complex or assembly
Resource: http://mips.helmholtz-muenchen.de/genre/proj/corum/

Genes (15):
ATP5IF1, MT-ATP6, ATP5F1D, ATP5PF, ATP5PB, ATP5PD, ATP5ME, ATP5PO, ATP5F1B, ATP5F1EP2, ATP5F1C, ATP5MF, ATP5F1A, ATP5MC1, ATP5MG
